# regulation of organelle transport along microtubule

Organism: Drosophila melanogaster
Source: Gene Ontology annotations
Aspect: biological process
Evidence codes: IMP mutant phenotype

Any process that modulates the frequency, rate or extent of organelle transport along microtubule.

Genes annotated directly (2):
- Doa (Darkener of apricot): involved in, IMP PMID:24163433
- eEF1gamma (eukaryotic translation elongation factor 1 gamma): involved in, IMP PMID:24163433

Further genes annotated to more specific terms (1):
- BORCS5 (BLOC-1 related complex subunit 5)

Identifier: GO:1902513
Synonyms: regulation of microtubule-based organelle localization
Parent terms: is a regulation of intracellular transport; is a regulation of microtubule-based movement
Regulates: regulates organelle transport along microtubule
Child terms with annotated genes: regulation of vesicle transport along microtubule (1)
